Organism: Mus musculus (genes given as human orthologs)
Source: Harmonizome dataset MPO Gene-Phenotype Associations
Set type: phenotype
Association: gene-phenotype associations from phenotyping studies of knockout mice
Measurement: association by various assays depending on phenotype

Genes (10):
B3GNT5, FOXP3, LTA, LTB, MAP3K14, NFKB2, NKX2-3, SFN, SHARPIN, TNF

Gene list: absent spleen marginal zone
absence of the zone between the red and white pulp of the spleen containing numerous macrophages and lymphocytes, and a rich plexus of sinusoids supplied by white pulp arterioles carrying blood-borne antigens (Mammalian Phenotype Ontology, MP_0008234)
Link: http://www.informatics.jax.org/searches/Phat.cgi?id=MP:0008234
